Organism: Homo sapiens
Source: Gene Ontology annotations
Aspect: molecular function
Evidence codes: IBA biological aspect of ancestor; IC inferred by curator; IDA direct assay; IEA electronic annotation; IGI genetic interaction; IMP mutant phenotype; ISS sequence or structural similarity; NAS non-traceable author statement; TAS traceable author statement

Genes annotated directly (98):
- ADIPOQ (adiponectin, C1Q and collagen domain containing): enables, NAS PMID:12611609
- AIMP1 (aminoacyl tRNA synthetase complex interacting multifunctional protein 1): enables, ISS PMID:11306575
- ALKAL1 (ALK and LTK ligand 1): enables, IDA (has input LTK) PMID:34646012; IDA (has input LTK) PMID:34819673
- ALKAL2 (ALK and LTK ligand 2): enables, IDA (has input ALK; has input LTK) PMID:30061385; IDA (has input ALK; has input LTK) PMID:34646012; IDA (has input ALK; has input LTK) PMID:34819673
- BMP2 (bone morphogenetic protein 2): contributes to, IDA (part of intracellular iron ion homeostasis; part of BMP signaling pathway; occurs in extracellular region; directly positively regulates activin receptor activity, type II) PMID:31800957 | enables, IMP (part of osteoclast differentiation; part of BMP signaling pathway) PMID:27860183; ISS (part of cardiac jelly development; occurs in atrioventricular canal; part of positive regulation of extracellular matrix constituent secretion; part of BMP signaling pathway; part of atrioventricular canal morphogenesis); IBA; IEA
- BMP4 (bone morphogenetic protein 4): enables, IDA PMID:14749725; IBA; IEA
- BMP6 (bone morphogenetic protein 6): contributes to, IDA (part of intracellular iron ion homeostasis; part of BMP signaling pathway; occurs in extracellular region; directly positively regulates activin receptor activity, type II) PMID:31800957
- BMP8B (bone morphogenetic protein 8b): enables, ISS (part of negative regulation of cell differentiation; occurs in extracellular region); IBA
- CCL4 (C-C motif chemokine ligand 4): enables, TAS PMID:2462251
- CD40LG (CD40 ligand): enables, IDA (occurs in extracellular region) PMID:9468137; IBA
- CLCF1: contributes to, IDA PMID:10966616 | enables, IDA PMID:10448081; NAS PMID:10500198; IDA (part of CRLF-CLCF1 complex) PMID:10966616; IDA (part of CNTFR-CLCF1 complex) PMID:11285233; 4 more
- CNTF (ciliary neurotrophic factor): enables, IDA PMID:10966616; IDA PMID:11285233; IDA PMID:11294841; IDA PMID:7681218; 1 more
- CNTFR (ciliary neurotrophic factor receptor): contributes to, IDA (part of ciliary neurotrophic factor-mediated signaling pathway; occurs in extracellular region; directly positively regulates cytokine receptor activity) PMID:7681218 | enables, IDA (part of CNTFR-CLCF1 complex) PMID:11285233
- CRLF1: contributes to, IDA PMID:10966616 | enables, IDA (part of CRLF-CLCF1 complex) PMID:10966616; IDA (part of CRLF-CLCF1 complex) PMID:11294841; IEA
- CSF1 (colony stimulating factor 1): enables, IDA PMID:10652277; IDA (occurs in osteoclast) PMID:16995821; IDA PMID:2460758; IEA; 1 more
- CSF2 (colony stimulating factor 2): enables, IDA PMID:3925454; IDA (part of granulocyte-macrophage colony-stimulating factor signaling pathway) PMID:9722506; IBA; IEA
- CSF3 (colony stimulating factor 3): enables, NAS PMID:15664994; IDA PMID:23001182; IEA; IBA
- CTF1 (cardiotrophin 1): enables, IBA; ISS (part of oncostatin-M-mediated signaling pathway; occurs in extracellular region; has input IL6ST; has input LIFR; directly positively regulates oncostatin-M receptor activity) PMID:9030543
- CXCL8 (C-X-C motif chemokine ligand 8): enables, IDA (part of interleukin-8-mediated signaling pathway; directly positively regulates interleukin-8 receptor activity) PMID:8399143
- CXCL9 (C-X-C motif chemokine ligand 9): enables, TAS PMID:2115167
- EDA (ectodysplasin A): enables, IDA PMID:11039935; IBA
- EDN1 (endothelin 1): enables, IDA PMID:19767294
- EPO (erythropoietin): enables, IDA PMID:28283061; IDA PMID:9774108; IBA
- FAM3B (FAM3 metabolism regulating signaling molecule B): enables, NAS PMID:12160727; IBA
- FAM3C (FAM3 metabolism regulating signaling molecule C): enables, NAS PMID:12160727; IBA; IEA
- FAM3D (FAM3 metabolism regulating signaling molecule D): enables, NAS PMID:12160727; IBA
- FASLG (Fas ligand): enables, IDA (has input FAS; directly positively regulates signaling receptor activity) PMID:9333124; IBA
- FGF2 (fibroblast growth factor 2): enables, IDA (occurs in endothelial cell of umbilical vein; part of fibroblast growth factor receptor signaling pathway) PMID:18059339
- GDF10 (growth differentiation factor 10): enables, IC (part of negative regulation of ossification; directly positively regulates activin receptor activity, type I) PMID:22155034; IBA
- GDF15 (growth differentiation factor 15): enables, IDA PMID:38092039; TAS PMID:9326641; IBA; IEA
- GDF2 (growth differentiation factor 2): enables, IGI with ACVRL1 PMID:32082362; IBA
- GH1 (growth hormone 1): enables, IDA PMID:7782332
- HMGB1 (high mobility group box 1): enables, ISS; IEA
- IFNA1 (interferon alpha 1): enables, IDA PMID:1634550
- IFNA2 (interferon alpha 2): enables, IDA (part of type I interferon-mediated signaling pathway; occurs in extracellular region; directly positively regulates type I interferon receptor activity) PMID:8082511; IBA
- IFNB1 (interferon beta 1): enables, IDA PMID:10556041; IDA PMID:19008854; IDA (part of type I interferon-mediated signaling pathway) PMID:33581076; IDA PMID:6157094; 4 more
- IFNG (interferon gamma): enables, IDA (part of type II interferon-mediated signaling pathway; directly positively regulates type II interferon receptor activity) PMID:16914093; IDA (part of type III interferon-mediated signaling pathway; occurs in extracellular region; directly positively regulates type II interferon receptor activity) PMID:16914093; IDA (part of type II interferon-mediated signaling pathway; occurs in extracellular region) PMID:16914093; IBA; 2 more
- IFNL4 (interferon lambda 4 (gene/pseudogene)): enables, IMP PMID:23291588; IEA; IBA
- IL10 (interleukin 10): enables, NAS PMID:10443688; IDA (part of interleukin-10-mediated signaling pathway; occurs in extracellular region) PMID:24994464; IEA; IBA
- IL11 (interleukin 11): enables, IDA (part of interleukin-11-mediated signaling pathway; occurs in extracellular region) PMID:33397952; IBA; IEA
- IL12A (interleukin 12A): contributes to, TAS PMID:1673147; IDA PMID:1674604; IBA; IEA | enables, IDA (part of interleukin-12-mediated signaling pathway; directly positively regulates interleukin-12 receptor activity) PMID:7584494
- IL12B (interleukin 12B): contributes to, IDA (part of interleukin-23-mediated signaling pathway; directly positively regulates cytokine receptor activity) PMID:11114383; IDA PMID:1674604; IBA; IEA | enables, IDA (part of interleukin-12-mediated signaling pathway; occurs in extracellular region; directly positively regulates interleukin-12 receptor activity) PMID:7584494
- IL13 (interleukin 13): enables, IDA (part of interleukin-13-mediated signaling pathway; occurs in extracellular region; directly positively regulates interleukin-13 receptor activity) PMID:32497050; IDA (part of interleukin-13-mediated signaling pathway; directly positively regulates cytokine receptor activity) PMID:8096327
- IL15 (interleukin 15): enables, IDA (part of interleukin-15-mediated signaling pathway; occurs in extracellular region) PMID:9097905; IBA; IEA
- IL17A (interleukin 17A): enables, IDA (part of interleukin-17A-mediated signaling pathway; occurs in extracellular region) PMID:12297109; IDA (part of response to wounding; occurs in extracellular region) PMID:22727489; TAS PMID:7499828; IEA
- IL17B (interleukin 17B): enables, TAS PMID:10639155; IEA
- IL17C (interleukin 17C): enables, TAS PMID:10639155; IEA
- IL17D (interleukin 17D): enables, IDA PMID:12097364; IEA
- IL17F (interleukin 17F): enables, IDA PMID:11591732; IEA
- IL18 (interleukin 18): enables, TAS PMID:11598150; IDA PMID:14528293; IDA PMID:25500532; TAS PMID:8666798; 3 more
- IL19 (interleukin 19): enables, TAS PMID:11196675; IDA (occurs in extracellular region) PMID:35479078; IBA
- IL1A (interleukin 1 alpha): enables, TAS PMID:10861041; IMP PMID:2989698; IEA; IBA
- IL1B (interleukin 1 beta): enables, IDA (part of interleukin-1-mediated signaling pathway) PMID:1919436; IDA (part of inflammatory response; part of interleukin-1-mediated signaling pathway; occurs in aortic smooth muscle cell) PMID:19727662; IDA PMID:28331908; TAS PMID:28720735; 5 more
- IL2 (interleukin 2): enables, IDA PMID:10072077; IDA PMID:1830926; IDA PMID:21516110; IBA; 1 more
- IL20 (interleukin 20): enables, IBA; IEA
- IL22 (interleukin 22): enables, ISS (part of negative regulation of inflammatory response; occurs in CD4-positive, alpha-beta T cell; occurs in extracellular region; has input IL22RA1; directly positively regulates interleukin-22 receptor activity); IBA
- IL23A (interleukin 23 subunit alpha): contributes to, IDA (part of interleukin-23-mediated signaling pathway; directly positively regulates cytokine receptor activity) PMID:11114383 | enables, IEA
- IL26 (interleukin 26): enables, IDA PMID:18483078; IBA
- IL3 (interleukin 3): enables, IDA (part of interleukin-3-mediated signaling pathway; occurs in extracellular region) PMID:35281014; IDA (part of interleukin-3-mediated signaling pathway) PMID:9722506; IBA
- IL31 (interleukin 31): enables, IDA (part of cytokine-mediated signaling pathway; occurs in extracellular region; has input IL31RA; directly positively regulates cytokine receptor activity) PMID:15627637; IBA
- IL33 (interleukin 33): enables, IDA PMID:19841166; IDA (part of negative regulation of inflammatory response to wounding; occurs in extracellular region) PMID:27830702; IDA (occurs in extracellular region; directly positively regulates cytokine receptor activity) PMID:27830702; IEA; 1 more
- IL4 (interleukin 4): enables, IDA (part of interleukin-4-mediated signaling pathway; directly positively regulates interleukin-4 receptor activity) PMID:10219247
- IL5 (interleukin 5): enables, IDA (part of interleukin-5-mediated signaling pathway; occurs in extracellular region) PMID:33099778; IBA; IEA
- IL6 (interleukin 6): enables, NAS PMID:10443688; IDA (directly positively regulates interleukin-6 receptor activity) PMID:12829785; IDA (directly positively regulates cytokine receptor activity) PMID:12829785; IDA PMID:12829785; 8 more
- IL6ST: enables, IDA (part of cytokine-mediated signaling pathway; has input PTPN11; directly positively regulates non-membrane spanning protein tyrosine phosphatase activity) PMID:11294841; IEA
- IL7 (interleukin 7): enables, IDA PMID:11418668; IDA (part of interleukin-7-mediated signaling pathway; occurs in extracellular region; has input IL7R; directly positively regulates interleukin-7 receptor activity) PMID:25870237; IBA; IEA
- IL9 (interleukin 9): enables, IDA (part of interleukin-9-mediated signaling pathway) PMID:24487305; IBA; IEA
- INHA (inhibin subunit alpha): enables, TAS PMID:12456957; IBA
- INHBA (inhibin subunit beta A): contributes to, IDA (part of activin receptor signaling pathway; occurs in extracellular region; directly positively regulates activin receptor activity, type II) PMID:9712365 | enables, IDA PMID:9884026; IBA
- INHBB (inhibin subunit beta B): enables, TAS PMID:3122219; IBA
- INHBE (inhibin subunit beta E): enables, ISS; IBA; IEA
- LIF: enables, IDA (part of leukemia inhibitory factor signaling pathway; occurs in extracellular region; directly positively regulates leukemia inhibitory factor receptor activity) PMID:11294841; IDA PMID:20624457; IDA PMID:22783022; IDA PMID:7957045; 2 more
- LIFR (LIF receptor subunit alpha): enables, IDA PMID:11294841
- MIF (macrophage migration inhibitory factor): enables, IDA PMID:12782713; IBA; IEA
- MSTN (myostatin): enables, IDA (part of trophoblast cell migration; directly positively regulates activin receptor activity, type II) PMID:34432647; IBA
- NAMPT (nicotinamide phosphoribosyltransferase): enables, TAS PMID:8289818
- NDP (norrin cystine knot growth factor NDP): enables, IDA PMID:17955262; IBA; IEA
- NODAL (nodal growth differentiation factor): enables, IDA (part of nodal signaling pathway) PMID:21116837; IBA
- NRG1 (neuregulin 1): enables, TAS PMID:10372964
- OSM (oncostatin M): enables, IDA PMID:10997905; IDA (part of oncostatin-M-mediated signaling pathway; occurs in extracellular region) PMID:10997905; TAS PMID:2779549; IDA PMID:8999038; 3 more
- SCG2 (secretogranin II): enables, IDA PMID:14970115; IBA
- SCGB3A1 (secretoglobin family 3A member 1): enables, NAS PMID:11481438
- SECTM1 (secreted and transmembrane 1): enables, TAS PMID:9480746; IEA
- SLURP1 (secreted LY6/PLAUR domain containing 1): enables, NAS PMID:8742060
- TGFB1 (transforming growth factor beta 1): enables, TAS PMID:24263861; IDA (part of extrinsic apoptotic signaling pathway; part of transforming growth factor beta receptor signaling pathway) PMID:26572508; IDA (part of transforming growth factor beta receptor signaling pathway; part of regulatory T cell differentiation; occurs in extracellular region; directly positively regulates deubiquitinase activity) PMID:32644293; IDA (part of transforming growth factor beta receptor signaling pathway; occurs in extracellular region; directly positively regulates transforming growth factor beta receptor activity, type II) PMID:32644293; 2 more
- THPO (thrombopoietin): enables, IDA (occurs in extracellular region; directly positively regulates thrombopoietin receptor activity) PMID:7822271; IEA
- TIMP1 (TIMP metallopeptidase inhibitor 1): enables, IDA PMID:3839290
- TNF (tumor necrosis factor): enables, IDA PMID:10748004; TAS (part of tumor necrosis factor-mediated signaling pathway) PMID:24966471; IDA (part of inflammatory response to wounding; occurs in keratinocyte; occurs in extracellular region) PMID:27830702; IBA; 1 more
- TNFRSF11B (TNF receptor superfamily member 11b): enables, TAS PMID:9168977
- TNFSF10 (TNF superfamily member 10): enables, IDA (occurs in extracellular region; directly positively regulates signaling receptor activity) PMID:21146232; IBA
- TNFSF11 (TNF superfamily member 11): enables, IDA PMID:15248232; IDA PMID:9367155; NAS PMID:9568710; IBA
- TNFSF12 (TNF superfamily member 12): enables, TAS PMID:21525013; IBA
- TSLP (thymic stromal lymphopoietin): enables, IDA PMID:11418668; IMP PMID:17242164; IDA PMID:20974963; IEA; 1 more
- VEGFA (vascular endothelial growth factor A): enables, IDA (occurs in endothelial cell of umbilical vein) PMID:18440775; ISS
- WNT1 (Wnt family member 1): enables, IDA (has input LRP6; part of Wnt signaling pathway) PMID:11357136; ISS; IBA; IEA
- WNT2 (Wnt family member 2): enables, IDA PMID:10557084; IBA
- WNT5A (Wnt family member 5A): enables, IBA; IEA
- WNT7A (Wnt family member 7A): enables, IDA PMID:18986540; IBA

Genes annotated directly: enables, IEA (10):
- CCL1 (C-C motif chemokine ligand 1)
- CCL20 (C-C motif chemokine ligand 20)
- CCL21 (C-C motif chemokine ligand 21)
- CCL24 (C-C motif chemokine ligand 24)
- FLT3LG (fms related receptor tyrosine kinase 3 ligand)
- IL1RN (interleukin 1 receptor antagonist)
- IL25 (interleukin 25)
- IL36RN (interleukin 36 receptor antagonist)
- KITLG (KIT ligand)
- TNFSF4 (TNF superfamily member 4)

Genes annotated directly: enables, IBA (55):
- BMP10 (bone morphogenetic protein 10)
- BMP15 (bone morphogenetic protein 15)
- BMP3 (bone morphogenetic protein 3)
- BMP5 (bone morphogenetic protein 5)
- BMP7 (bone morphogenetic protein 7)
- BMP8A (bone morphogenetic protein 8a)
- FAM3A (FAM3 metabolism regulating signaling molecule A)
- GDF1 (growth differentiation factor 1)
- GDF11 (growth differentiation factor 11)
- GDF3 (growth differentiation factor 3)
- GDF5 (growth differentiation factor 5)
- GDF6 (growth differentiation factor 6)
- GDF7 (growth differentiation factor 7)
- GDF9 (growth differentiation factor 9)
- IFNA10 (interferon alpha 10)
- IFNA14 (interferon alpha 14)
- IFNA16 (interferon alpha 16)
- IFNA17 (interferon alpha 17)
- IFNA21 (interferon alpha 21)
- IFNA4 (interferon alpha 4)
- IFNA5 (interferon alpha 5)
- IFNA6 (interferon alpha 6)
- IFNA7 (interferon alpha 7)
- IFNA8 (interferon alpha 8)
- IFNE (interferon epsilon)
- IFNK (interferon kappa)
- IFNW1 (interferon omega 1)
- IL24 (interleukin 24)
- INHBC (inhibin subunit beta C)
- LEFTY1 (left-right determination factor 1)
- LEFTY2 (left-right determination factor 2)
- LTA (lymphotoxin alpha)
- LTB (lymphotoxin beta)
- TGFB2 (transforming growth factor beta 2)
- TGFB3 (transforming growth factor beta 3)
- TNFSF13 (TNF superfamily member 13)
- TNFSF13B (TNF superfamily member 13b)
- TNFSF14 (TNF superfamily member 14)
- TNFSF15 (TNF superfamily member 15)
- UNQ5830/PRO19650/PRO19816
- WNT10A (Wnt family member 10A)
- WNT10B (Wnt family member 10B)
- WNT11 (Wnt family member 11)
- WNT16 (Wnt family member 16)
- WNT2B (Wnt family member 2B)
- WNT3 (Wnt family member 3)
- WNT3A (Wnt family member 3A)
- WNT4 (Wnt family member 4)
- WNT5B (Wnt family member 5B)
- WNT6 (Wnt family member 6)
- WNT7B (Wnt family member 7B)
- WNT8A (Wnt family member 8A)
- WNT8B (Wnt family member 8B)
- WNT9A (Wnt family member 9A)
- WNT9B (Wnt family member 9B)

Genes annotated directly: enables, IEA; IBA (9):
- IL16 (interleukin 16)
- IFNL2 (interferon lambda 2)
- IL38 (interleukin 38)
- IL37 (interleukin 37)
- IL36G (interleukin 36 gamma)
- IL36B (interleukin 36 beta)
- IL36A (interleukin 36 alpha)
- IFNL3 (interferon lambda 3)
- IFNL1 (interferon lambda 1)

Complexes and other annotated entities (7):
- Interleukin-17A complex: enables, NAS PMID:31745337
- Interleukin-37 complex: enables, NAS PMID:28783685
- Interleukin-12 complex: enables, IDA PMID:19088061
- Interferon gamma complex: enables, NAS PMID:14525967
- Interleukin-37 receptor-ligand complex: enables, NAS PMID:30819901
- Interleukin-26 complex: enables, NAS PMID:30809226
- Interleukin-23 complex: enables, IDA (part of interleukin-23-mediated signaling pathway; directly positively regulates cytokine receptor activity) PMID:11114383; IDA PMID:19088061

Further genes annotated to more specific terms (44):
CXCL10, CCL4L1, CCL22, CCL13, CCL27, CCL17, CCL11, CXCL1, XCL1, CCL16, CXCL14, CCL26, CCL8, CCL7, CXCL3, CXCL11, CXCL17, CXCL13, CXCL6, CCL18, CCL23, CCL14, CXCL2, CMTM1, PF4V1,
C3, PPBP, PF4, C5, CCL25, CXCL16, CCL5, CCL19, CCL3, XCL2, CCL28, GPR15LG, CCL15, CCL3L1, CX3CL1, CKLF, CXCL12, CXCL5, CCL2

GO term: cytokine activity
The activity of a soluble extracellular gene product that interacts with a receptor to effect a change in the activity of the receptor to control the survival, growth, differentiation and effector function of tissues and cells.
Identifier: GO:0005125
Parent terms: is a receptor ligand activity
Child terms with annotated genes: chemokine activity (51)
